response to mineralocorticoid
Homo sapiens, Harmonizome dataset GO Biological Process Annotations 2015

Any process that results in a change in state or activity of a cell or an organism (in terms of movement, secretion, enzyme production, gene expression, etc.) as a result of a mineralocorticoid stimulus. Mineralocorticoids are hormonal C21 corticosteroids synthesized from cholesterol and characterized by their similarity to aldosterone. Mineralocorticoids act primarily on water and electrolyte balance. (Gene Ontology, GO_0051385)

Link: http://amigo.geneontology.org/amigo/term/GO:0051385
Set type: biological process

Genes (28):
STAR, CCND1, JUNB, FOSL1, SRC, GPER1, FOS, BDH1, KRAS, CRH, MAOB, CYP11A1, TH, FOSL2, KCNJ10, AVPR1A, NTRK3, SERPINA7, NEFL, FOSB, TRH, UCN3, EDN1, AANAT, SLC18A2,
CCN2, HTR1B, CDKN1A
